Organism: Homo sapiens
Source: DisGeNET, curated associations
Class: Disease or Syndrome

Associated genes (12):
- CNR1 (cannabinoid receptor 1): score 0.30; CTD; 1 papers
- RCAN1 (regulator of calcineurin 1): score 0.30; CTD; 1 papers
- SLC29A1 (solute carrier family 29 member 1 (Augustine blood group)): score 0.30; CTD; 1 papers
- FAAH (fatty acid amide hydrolase): score 0.30; CTD; 1 papers
- GDNF (glial cell derived neurotrophic factor): score 0.30; CTD; 1 papers
- HTT (huntingtin): score 0.30; CTD; 11 papers
- MAOA (monoamine oxidase A): score 0.30; CTD; 1 papers
- MAOB (monoamine oxidase B): score 0.30; CTD; 1 papers
- OGG1 (8-oxoguanine DNA glycosylase): score 0.30; CTD; 1 papers
- AIFM1 (apoptosis inducing factor mitochondria associated 1): score 0.30; CTD; 1 papers
- IP6K2 (inositol hexakisphosphate kinase 2): score 0.30; CTD; 1 papers
- DIABLO (diablo IAP-binding mitochondrial protein): score 0.30; CTD; 1 papers

Disease: Akinetic-Rigid Variant of Huntington Disease
UMLS: C0751207
